Organism: Homo sapiens
Source: Probes & Drugs

Targets (12):
- DRD4 (dopamine receptor D4): biochemical pActivity 8.19
- HTR1A (5-hydroxytryptamine receptor 1A): biochemical pActivity 7.52
- SIGMAR1 (sigma receptor chaperone 1): biochemical pActivity 6.37
- ADRA1B (adrenoceptor alpha 1B): biochemical pActivity 8.22
- DRD2 (dopamine receptor D2): biochemical pActivity 7.01
- DRD3 (dopamine receptor D3): biochemical pActivity 6.61
- HTR2C (5-hydroxytryptamine receptor 2C): biochemical pActivity 5.38
- ADRA2C (adrenoceptor alpha 2C): biochemical pActivity 7.1
- HTR2A (5-hydroxytryptamine receptor 2A): biochemical pActivity 7.66
- ADRA1A (adrenoceptor alpha 1A): biochemical pActivity 8.22
- ADRA1D (adrenoceptor alpha 1D): biochemical pActivity 8.22
- HRH1 (histamine receptor H1): biochemical pActivity 6.04

Compound: PD091635
